Gene list: kv4
Species: Homo sapiens
Database: Harmonizome dataset GeneRIF Biological Term Annotations
Set type: biological term
Association: gene-biological term associations from literature-supported statements describing functions of genes
Measurement: association by literature curation

Genes (8):
- KCNIP3 (potassium voltage-gated channel interacting protein 3)
- DPP10 (dipeptidyl peptidase like 10)
- KCND3 (potassium voltage-gated channel subfamily D member 3)
- KCNIP2 (potassium voltage-gated channel interacting protein 2)
- DPP6 (dipeptidyl peptidase like 6)
- KCND2 (potassium voltage-gated channel subfamily D member 2)
- KCNC1 (potassium voltage-gated channel subfamily C member 1)
- KCNIP4 (potassium voltage-gated channel interacting protein 4)
